T-helper 17 type immune response
Rattus norvegicus, Gene Ontology annotations

An immune response which is associated with resistance to intracellular bacteria with a key role in inflammation and tissue injury. This immune response is associated with pathological autoimmune conditions such as multiple sclerosis, arthritis and psoriasis which is typically orchestrated by the production of particular cytokines by T-helper 17 cells, most notably interleukin-17, IL-21 and IL-22.

Identifier: GO:0072538
Synonyms: Th17 immune response
Parent terms: is a adaptive immune response based on somatic recombination of immune receptors built from immunoglobulin superfamily domains
Child terms with annotated genes: T-helper 17 cell differentiation (12)
Aspect: biological process
Evidence codes: IEA electronic annotation; ISO sequence orthology; ISS sequence or structural similarity

Genes annotated directly (5):
- Il17ra (interleukin 17 receptor A): involved in, ISO
- Notch1 (notch receptor 1): involved in, IEA; ISO
- Phb1 (prohibitin 1): involved in, ISS; ISO
- Stat3 (signal transducer and activator of transcription 3): involved in, IEA; ISO
- Traf3ip2 (Traf3 interacting protein 2): involved in, ISO

Further genes annotated to more specific terms (11):
Batf Entpd7 Il6 Il6r Irf4 Ly9 Nfkbiz Otud5 Rora Rorc Slamf6
